CSNK2A2 (Homo sapiens): relations recorded in MSigDB transcription factor motif sets

CSNK2A2 has its expression controlled by CEBPG; HNF4A; MYOD1.